# hsa-miR-2681

Organism: Homo sapiens
Source: Harmonizome dataset TargetScan Predicted Nonconserved microRNA Targets
Set type: microRNA
Association: target gene-microRNA associations predicted using nonconserved miRNA seed sequences
Measurement: association by computational motif search

Genes (316):
BAG1 DNAJB14 ANXA5 F8A1 RTN4IP1 SULF1 NDUFAF6 KCNH1 SYT10 SLC30A1 NCBP1 ACSM3 RAPGEF3 SRP68 ESYT2 HLF INTS7 DRC8 PEG3 IL2RA EPM2A CUL4A RPS29 PCYOX1 ADAM2
TYRP1 KLK7 CD244 FGB ZNF627 FAM20A GCFC2 MYO5B NCBP3 SELENOF FAM13C KRTAP4-1 MFN1 COL13A1 SNRNP48 RESF1 POU3F2 LAMA4 ZNF485 WFDC5 EMC2 MTDH THNSL1 CCDC34 RARRES2
PWWP2A CDH2 SEH1L PRLHR HLA-F NHLRC2 GOSR1 PTH NPY2R SORT1 PHF11 NFKBID RP2 FAF2 CLSPN TSPAN7 ZNF189 NCR3LG1 DUSP19 HECW1 KCNJ8 STYX ZXDA YARS2 PTGDR
ZNF407 GGH MTRR MYBBP1A KLF16 GTF3C3 SPRYD4 ELMOD1 DMP1 CTCFL OPA1 TCEAL6 GSDMA ANKRD36B MAGEH1 CNR1 CDKL2 EXOC6 SERPINB8 RIF1 RBM8A CYP4F3 ALX4 OLFM3 MOCS2
ANKRD33B MAGEB4 TRIM68 LRRC40 SV2B PDLIM2 CFHR5 SLC25A53 FOXRED2 TMEM59 LRFN5 MARCHF1 MAP4K3 EXOC5 CLDN16 CTNNA2 NAMPT RAB3IP FAM216B GCH1 SLC6A4 ASB15 RHOJ MAL2 VPS26A
FABP4 SPIDR ZNF576 GUCA2A SCMH1 CREBRF HTN3 BACH1 RND3 PEAK3 DAPK1 HBS1L FAM110B ATXN3 IGLON5 C6orf62 TLR2 TAF11 C11orf24 SUCLG2 ALDH1A2 LMOD1 FAM76B MPC2 ZHX2
SAV1 RFX2 SLC2A13 MBTPS1 NCAPG2 SERAC1 MAP4K5 SLC25A5 EPOR ARHGAP20 BBOX1 GBA3 SOX15 ZNF808 ZC3H12C ST3GAL6 RUFY2 TRMT5 CSPP1 ZNF12 RPL22 MTRF1L PIEZO2 HPSE2 MMRN1
DPY30 ANO4 GLS HTN1 FOXJ2 SERPIND1 GYS2 ADA SLC39A12 KIT ARHGEF38 TMEM150C LYG1 CHORDC1 CNOT7 GABRA5 TGIF2LY FCRLA PLAGL2 HS6ST2 TFAP2B ZNF333 FEZ1 CBLN3 FLRT3
OR11H2 GTF2H5 ZNF557 MAP4 NEFL CLCN5 KRT38 HTATIP2 COL4A3 NAA25 EPPIN-WFDC6 CHURC1 ZDHHC6 BRD10 STK38L ARIH1 TFRC CD24 ZNF616 BAALC NT5C2 CYP20A1 ELOVL5 ZFAND1 TRPC5OS
ZNF770 SAA2 GIT2 SEC61A2 JRK TIPE3 ARHGAP6 TUSC2 STEAP4 FECH MAT2A MSI2 KLHL28 CNOT6 SLC35G1 TPK1 ZNF587B DACT2 TLR5 YWHAB PXN GANC ROCK1 RABGEF1 SPG21
TMEM33 FKBP9 JADE3 TMEM231 DSP FBXO28 EFCAB13 ATP23 SOD2 PLEKHB1 ARRDC4 PLAGL1 SACK1H PIKFYVE AGFG1 SH3RF3 MBNL1 SDHC KCNJ2 DMRTC2 SNRNP25 TXNDC16 SLC60A1 PSEN2 PELI1
CPSF2 STN1 KDM5C DZIP1 RPH3A SPON1 P4HB CYBRD1 TP53RK EIF4EBP2 SLC45A2 CAMK2G MCM9 ZNF583 ZCWPW2 RUFY3 CNTLN ARL4A LMO7 COMMD9 MAB21L4 FLT1 KRT77 SESN1 ADH7
MSX2 IL36B SMAP1 UNC45B TES EPS8 PYGO2 STRN3 RNF166 ELMO1 BAAT NEDD9 NEUROD1 CCDC150 MOBP OXNAD1

Link: http://www.targetscan.org/cgi-bin/targetscan/vert_70/targetscan.cgi?mirg=hsa-miR-2681
